# regulation of small GTPase mediated signal transduction (GO:0051056)

Organism: Mus musculus
Source: miEAA, GO Annotations indirect mature

microRNAs (28):
- mmu-miR-181a-5p
- mmu-miR-1968-5p
- mmu-miR-432
- mmu-miR-3082-5p
- mmu-miR-10b-5p
- mmu-miR-693-3p
- mmu-miR-298-5p
- mmu-miR-466q
- mmu-miR-1195
- mmu-miR-759
- mmu-miR-665-3p
- mmu-miR-2136
- mmu-miR-1933-3p
- mmu-miR-377-3p
- mmu-miR-17-5p
- mmu-miR-301b-3p
- mmu-miR-804
- mmu-miR-10a-5p
- mmu-miR-706
- mmu-miR-709
- mmu-miR-541-5p
- mmu-miR-3089-5p
- mmu-miR-136-5p
- mmu-miR-342-3p
- mmu-miR-339-5p
- mmu-miR-26a-5p
- mmu-miR-223-3p
- mmu-miR-425-5p
